# NONMMUG027035

Organism: Mus musculus
Source: miEAA, NPInter precursor

microRNAs (2):
mmu-mir-222 mmu-mir-374b
